Organism: Homo sapiens
Source: miEAA, HMDD precursor

microRNAs (2):
hsa-mir-133b, hsa-mir-940

microRNA set: Tetralogy Of Fallot
